# tretinoin

Organism: Homo sapiens
Source: Harmonizome dataset Guide to Pharmacology Chemical Ligands of Receptors
Set type: ligand (chemical)
Association: receptor-ligand (chemical) associations by expert curation
Measurement: association by literature curation

Genes (7):
- NR2C2 (nuclear receptor subfamily 2 group C member 2)
- PPARD (peroxisome proliferator activated receptor delta)
- RARA (retinoic acid receptor alpha)
- RARB (retinoic acid receptor beta)
- RARG (retinoic acid receptor gamma)
- RORB (RAR related orphan receptor B)
- RORC (RAR related orphan receptor C)

Link: http://www.guidetopharmacology.org/GRAC/LigandDisplayForward?ligandId=2644
